Organism: Drosophila melanogaster
Source: Gene Ontology annotations
Aspect: molecular function
Evidence codes: EXP inferred from experiment; IDA direct assay

Genes annotated directly (1):
- t (tan): enables, IDA PMID:16299587; EXP PMID:20439462

GO term: beta-alanyl-histamine hydrolase activity
Catalysis of the reaction: carcinine + H2O = histamine + beta-alanine. Carcinine is also known as N-beta-alanyl histamine.
Identifier: GO:0031964
Synonyms: carcinine hydrolase activity
Parent terms: is a hydrolase activity, acting on carbon-nitrogen (but not peptide) bonds, in linear amides
